Organism: Aspergillus nidulans FGSC A4
Source: Gene Ontology annotations
Aspect: biological process
Evidence codes: IEA electronic annotation

Genes annotated directly (1):
- aspD (septin CDC10): involved in, IEA

Further genes annotated to more specific terms (104):
ANIA_01359, chsA, phiA, sskA, ANIA_00082, tcsA, vosA, rsmA, ANIA_08842, ANIA_06731, ANIA_02059, flbA, ANIA_08261, ace1, rgsA, flbE, sfaD, ANIA_08129, lreA, ANIA_07902, ANIA_02706, ANIA_00453, pkaA, hymA, samB,
candA-N, fluG, ANIA_05028, esdC, flbC, srrA, ANIA_00673, cch1, napA, yA, ANIA_01267, ANIA_04570, tmpA, cbf5, plkA, rasA, ANIA_03594, acnA, cyaA, MAT1, ANIA_00556, ANIA_06037, ANIA_04248, gpgA, rodA,
ANIA_08751, ANIA_03148, csmA, chsC, ANIA_04997, ANIA_08021, ANIA_04706, mpkB, ANIA_05656, abaA, csmB, ANIA_08853, flbB, grrA, sur2, velB, ANIA_01222, stuA, dewA, apsA, gprD, laeA, MAT2, chsD, dop1,
ANIA_02707, ANIA_05660, phoB, ANIA_02224, flbD, ivoA, ANIA_07296, glfB, ANIA_04636, bimG, nudF, bud32, fhpA, tubB, chsB, wetA, ANIA_01037, fadA, ANIA_01848, ANIA_05046, ppoA, brlA, ganB, ANIA_10635, candA-C,
veA, ANIA_10456, medA, sar1

GO term: sporulation
The process whose specific outcome is the progression of a spore over time, from its initiation to the mature structure. A spore is a structure that can be used for dissemination, for survival of adverse conditions because of its heat and desiccation resistance, and/or for reproduction.
Identifier: GO:0043934
Parent terms: is a developmental process
Child terms with annotated genes: sporulation resulting in formation of a cellular spore (66); asexual sporulation (69); sexual sporulation (46)
